G-protein beta/gamma-subunit complex
Mus musculus, Gene Ontology annotations

The heterodimer formed by the beta and gamma subunits of a heterotrimeric G protein, which dissociates from the alpha subunit upon guanine nuclotide exchange.

Identifier: GO:0031680
Synonyms: G-beta/G-gamma complex
Parent terms: is a protein-containing complex; part of cytoplasm
Aspect: cellular component
Evidence codes: IEA electronic annotation; ISO sequence orthology

Genes annotated directly (2):
- Plcb2 (phospholipase C, beta 2): part of, ISO; IEA
- Gng5 (G protein subunit gamma 5): part of, IEA; ISO PMID:21812758
